nephronophthisis 11
Homo sapiens, GenCC gene-disease validity submissions

Identifier: MONDO:0013302

Genes (1):
- TMEM67 (transmembrane protein 67): moderate (autosomal recessive, Ambry Genetics); strong (autosomal recessive, Labcorp Genetics (formerly Invitae)) PMID:19508969 PMID:23559409; definitive (autosomal recessive, G2P) PMID:19508969
